Gene list: zymogen granule membrane
Species: Homo sapiens
Database: Harmonizome dataset GO Cellular Component Annotations 2015
Description: The lipid bilayer surrounding a zymogen granule. (Gene Ontology, GO_0042589)
Link: http://amigo.geneontology.org/amigo/term/GO:0042589
Set type: cellular component

Genes (10):
CLCA1 CUZD1 DMBT1 RAB27B RAB5A SCAMP1 TMED10 TMED2 VAMP2 ZG16
